# PMC6298254 F1

Organism: Homo sapiens
Source: Enrichr library PFOCR Pathways 2023
Set type: genes read from a pathway figure of a published paper
Resource: https://pfocr.wikipathways.org/

Genes (15):
CASP8, CYLD, FADD, ITCH, OTULIN, RNF11, SHARPIN, TAB1, TAB2, TAB3, TANK, TAX1BP1, TNF, TRADD, TRAF2

Study: PMC6298254
